formate-tetrahydrofolate ligase activity
Schizosaccharomyces pombe, Gene Ontology annotations

Catalysis of the reaction: ATP + formate + tetrahydrofolate = ADP + phosphate + 10-formyltetrahydrofolate.

Identifier: GO:0004329
Synonyms: 10-formyl-THF synthetase activity
Parent terms: is a ligase activity, forming carbon-nitrogen bonds
Aspect: molecular function
Evidence codes: IDA direct assay; IEA electronic annotation; ISS sequence or structural similarity

Genes annotated directly (2):
- thf1 (C1-5,6,7,8-tetrahydrofolate (THF) synthase, trifunctional enzyme Thf1): enables, IDA PMID:8226914; IEA
- ade9 (trifunctional formate-tetrahydrofolate ligase/methenyltetrahydrofolate cyclohydrolase/methylenetetrahydrofolate dehydrogenase): enables, IEA; ISS
